Glyceraldehyde
Homo sapiens, Harmonizome dataset MW Enzyme Metabolite Associations

An aldotriose comprising propanal having hydroxy groups at the 2- and 3-positions. It plays role in the formation of advanced glycation end-products (AGEs), a deleterious accompaniment to ageing. (Chemical Entities of Biological Interest Ontology, CHEBI_5445)

Link: https://www.kegg.jp/entry/C00577
Set type: metabolite
Association: protein-metabolite associations from low-throughput or high-throughput metabolomics studies
Measurement: association by data aggregation

Genes (12):
ALDH7A1, AKR1A1, ALDH9A1, AKR1B1, ALDH3A2, ALDH1B1, ALDOB, TKFC, ALDH2, ALDOA, AKR1B10, ALDOC
